Organism: Drosophila melanogaster
Source: Gene Ontology annotations
Aspect: molecular function
Evidence codes: IEA electronic annotation; ISS sequence or structural similarity

Genes annotated directly (1):
- Kua (Kua): enables, IEA; ISS

GO term: plasmanylethanolamine desaturase activity
Catalysis of the reaction:1-(1,2-saturated alkyl)-2-acyl-sn-glycero-3-phosphoethanolamine + 2 Fe(II)-[cytochrome b5] + 2 H+ + O2 = 1-O-(1Z-alkenyl)-2-acyl-sn-glycero-3-phosphoethanolamine + 2 Fe(III)-[cytochrome b5] + 2 H2O.
Identifier: GO:0050207
Synonyms: plasmenylethanolamine desaturase activity
Parent terms: is a oxidoreductase activity, acting on paired donors, with oxidation of a pair of donors resulting in the reduction of molecular oxygen to two molecules of water
